# resistance to chemicals: increased (geneticin)

Organism: Saccharomyces cerevisiae S288C
Source: Saccharomyces Genome Database phenotype annotations

Genes whose perturbation gives this phenotype (1):
- YNL040W (putative alanine--tRNA ligase): null, classical genetics, increased resistance to high concentrations of G418, an aminoglycoside antibiotic that inhibits near PMID:38869066; reduction of function, classical genetics, increased resistance to high concentrations of G418, an aminoglycoside antibiotic that inhibits near PMID:38869066

Parent terms: is a resistance to chemicals: increased
